PMC3062664__F1
Homo sapiens, Harmonizome dataset PFOCR Pathway Figure Associations 2024

Metabolic insulin signaling pathway genes genotyped in the discovery cohort (Pathway Figure Optical Character Recognition, )

Study: PMC3062664
Link: https://pfocr.wikipathways.org/figures/PMC3062664__F1.html
Set type: pathway
Association: protein-pathway associations extracted from figures in published literature
Measurement: association by literature curation

Genes (8):
- FRAT1 (FRAT regulator of Wnt signaling pathway 1)
- FYN (FYN proto-oncogene, Src family tyrosine kinase)
- PDK1 (pyruvate dehydrogenase kinase 1)
- PTEN (phosphatase and tensin homolog)
- AKT1 (AKT serine/threonine kinase 1)
- IRS2 (insulin receptor substrate 2)
- CBL (Cbl proto-oncogene)
- IRS1 (insulin receptor substrate 1)
